Organism: Homo sapiens
Source: ChEA3 tissue library, liver
Content: genes co-expressed with the factor in samples of this tissue

Co-expressed genes (299):
GFOD1, NMNAT1P1, RP1-76C18.1, SLFN12L, YBX1P3, PLEKHF1, TSHR, SUN2, FKBP5, HNRNPA1P29, OXNAD1, PHB1P8, ERN1, AKAP13, ADRA1A, ANKRD44, ACTR3C, GIMAP1, ADRB2, PIK3R1, REDIC1, PARP8, PIK3C2G, DNAAF2, LYST,
NOS1AP, QRSL1P3, SCAPER, SF3A3P1, PLCL2, AKR1C5P, GCNT1P3, SLC25A6P3, RP11-400G3.5, TSKU, YPEL1, SLAMF6, CMC1, KLRD1, SMAP2, ERVW-1, ZBTB20, CTD-2265D6.2, ANKAR, DUSP1, CYFIP2, ARID5A, RP11-959F10.6, PRKCH, ELOA3P,
NCOA1, FCMR, SLA, ITK, AOAH, FYN, RCSD1, COX6B1P4, UBA52P8, CH17-472G23.4, PVRIG, SAMM50P1, CXCR6, ACAP1, BCORP1, NDUFAB1P1, NIP7P3, RPS4XP18, KCNB1, PIK3R5, BTF3P12, SIMC1, SYTL3, PTPN4, CARINH,
TXK, AC013264.1, CCDC69, LAX1, IKZF3, AC006994.1, RP11-182I10.2, KIAA0825, RP3-340B19.5, NDUFB4P1, HSPA8P19, CYTIP, RP11-235E17.2, PIK3IP1, ASB13, LINGO3, KIR2DL4, KLRC1, ARAP2, AKAP6, CTD-2560C21.1, RPL7L1P3, GPR65, HSPE1P11, TSC22D3,
TRGV8, SASH3, IL16, PTPRC, PWWP2AP1, WBP1LP1, MTCYBP3, RP11-15J10.8, KLF15, TMIGD2, NPM1P11, ILF2P1, ZNF471, GIMAP6, KLRF1, SIGLEC7, SIPA1, ADAM32, PTPRCAP, NCR1, PDLIM1P4, CCL3, APMAP, CD38, NFKBIA,
CXCR4, PTPN22, TIGIT, CD96, EOMES, RASAL3, ZDHHC20P1, RALGAPA2, KLRK1, SERBP1P6, RP1-95L4.2, NLRC3, GVINP1, ALOX5AP, RORA, FOXO1, SLC10A5, RP11-299A16.1, REPS1, RP11-320P11.1, LY9, CHST12, TRAPPC10, TRGJP2, NDFIP1P1,
CYP20A1, TRIM4, RP11-176H8.1, TRIP11, TRBC1, TOMM20P2, WDR7, POLR2J2, PTGDR, ARHGAP9, RAD17P2, NUDT16, RP1-261D10.1, KIR3DP1, TYRO3P, RASSF5, TRBJ2-1, RNF125, IL2RB, TAPBP, ACACB, RLIMP1, NDUFA9P1, RP5-1163L11.2, TMEM229B,
GPHN, CTD-2540L5.9, RP11-603B24.1, XYLB, RP11-793H13.12, FP325317.1, RP11-705C15.2, RUNX3, MTO1, RP4-742C19.12, RP11-167N4.4, TNFSF8, GSAP, PDE4DIP, TRBJ1-1, SEPTIN1, GIMAP1-GIMAP5, CYCSP38, SETBP1, RP11-420B22.2, TRGV10, ST13P10, FOS, SP100, SH2D1B,
TPRG1, LAT2, TRGV9, ABI3, CD53, GIMAP7, TRIM35, LPIN1, ZFP36L2, CAPS2, TRAF3IP3, ZFP36, LONP2, PAOX, RP11-1094M14.7, SOX5, AASS, RREB1, PALM2AKAP2, ADAMTS17, IL12RB2, ABHD15, ITGAL, RP11-23J18.1, RP11-1J11.1,
TRBJ1-5, DENND2D, KLRB1, AP000857.2, SCML4, CD160, HSPE1P19, TBC1D10C, RPL18P10, SYK, GPR171, TRGJP1, RP11-400G3.3, RAB5CP1, CYP4F11, SIRPG, RP11-404G16.2, FYTTD1P1, ARHGAP45, AL135787.1, TRBJ1-3, RNF166, INS-IGF2, FNDC9, COLQ,
IGHV1OR15-1, RP11-294C11.4, TUBBP10, APOBEC3G, TRGV7, ITSN2, RP11-640B6.1, RP11-1252D15.1, LCK, CHCHD2P5, APOA5, TMC8, CCND3, TMEM247, SEPTIN7P1, CTC-303L1.1, HNRNPA1P76, SUMO2P8, AC004824.1, AC004824.2, RP11-21M7.2, PTGER4, YWHAQP6, RP11-332O19.2, RCBTB2,
RP11-16E23.4, RP11-277P12.6, KCTD9P4, AC079199.2, ETNK2, TAPBPL, USF3, SYBU, TRBJ1-4, GGNBP1, GZMOP, ARHGAP30, DEF6, ACKR4, TRBJ2-2, P2RX5, TRBJ2-4, NFIA, IKZF1, ADGRE5, AOX1, RP11-402J7.2, SPATA46, RP11-114M5.1

Transcription factor: ZBTB16 (zinc finger and BTB domain containing 16)
